Transcription factor: ZNF699 (zinc finger protein 699)
Species: Homo sapiens
Database: ChEA3 tissue library, brain
Content: genes co-expressed with the factor in samples of this tissue

Co-expressed genes (300):
PCDHGB3, IGKV1OR10-1, TAS2R42, MIB1, OSTCP4, GDAP1, SPMIP7, BPNT2, ZNF737, KRT36, RP5-1041C10.3, RP11-385J1.3, SRIP2, ZNF638, ZMYM2, TAOK1, CEP170, FOXO3B, TNKS, DDX6, AP002962.1, KIDINS220, OGA, USP9X, RP11-739N20.3,
NR2C2, CHD9, DOCK7, ARHGAP15, KLHL24, SUB1P1, RDH16, FOXN1, TRIP12, UGGT2, JMJD1C, MED13, RP11-500M8.6, HDX, RP11-568K15.1, NBEA, TBC1D32, AC007563.4, SLC5A8, APOL6, DOCK2, RP11-361M10.4, CSMD3, AL023806.1, ZNF470,
CTD-2554C21.2, RYR3, USP33, TMEM212, ZNF841, LIFR, ZYG11B, MYO9A, ACSM2A, PIKFYVE, ANKRD36C, MBOAT2, MATR3, SMG1, POMK, TMX3, TCF4, IVNS1ABP, SNX30, PCNX1, RLIM, MACF1, PTPRG, FNBP1L, STAG2,
RABGAP1L, CSRNP3, SACS, ZNF460, FARP1, ZC3H14, VPS4B, VPS13C, ASB3, TANC2, BIRC6, TET2, TAF7, APELA, DST, CYP21A1P, MMP16, EIF4G2, NKAIN3, CPN2, FMO5, ZNF81, WDFY3, KPNA5, RANBP2,
ARPC3P1, HECTD1, TNIK, RP11-504P24.3, ATM, ANKIB1, TMEM132B, DNAJC10, P2RY12, SPEM1, VPS13B, HTN3, KCNE4, FAT3, FAM182B, LRP12, ANKRD36BP2, DOP1A, WDPCP, GPR63, SUCNR1, NAV3, TTN, DCHS2, LINC02898,
CCDC88A, UBR5, KDM5A, ZDBF2, HERC1, RP11-1070B7.3, FRYL, RNMT, ZNF483, ROBO2, UBE3A, TMPPE, NEDD4, LRRC7, ODF2L, RANBP9, EFCAB6, MAP2, PCDHA4, NFE2L3, CYSLTR1, ZSCAN30, ATP7B, KCNB2, RP11-98J23.2,
SCN3A, POLR2B, HELB, PLCG2, GFPT1, HPGDS, AKT3, SHC4, SULT1B1, SUB1, KLRD1, SULT1C5P, USP9Y, HIPK3, PGAP1, ACOT11, PJA2, DZIP3, RP11-110I1.5, SSR1, RAPGEF6, ROBO1, SFT2D2, C8orf34, NYAP2,
G2E3, ZNF91, CPLANE1, SPATA6L, USP34, PPP1R12A, RGS17, BLTP1, BLOC1S6, ANKRD36, ZNF568, MCTP2, PCDHB13, TMEM182, ARHGAP5, CCDC125, EPPIN, ZC3H11D, HTN1, BMS1P1, FUT9, NBAS, BLTP3B, KIAA0586, VSIG4,
HSPA13, NSD3, ADGRB3, RUFY3, AC000081.2, FTO, PCM1, UGGT1, JAKMIP2, SLC38A6, PHF3, KIAA1549, GOLGB1, RALGAPB, ERVW-1, SLC4A7, SNX13, WDR17, SEMA3E, PTPRC, BZW1, FAM241A, RP11-484L7.2, RPAP2, TMEM45A,
NF1, XKR4, LYST, GPX1P2, CHD6, GRIN2B, ZBTB37, CTNND1, NDUFS1, FRK, RP11-1415C14.3, CDKL5, MAP3K2, TRAF5, AHCTF1, DGKI, SETDB1, TBC1D8, CACNA2D1, FAM13B, EIF4E, EPRS1, CEP350, RAPGEF2, ZNF532,
SCAND2P, LRRTM2, SEL1L, ATR, HAPSTR1, SLC8A1, RPL29P3, MNDA, PDE4D, ADGRL3, MFN1, RFX3, SHISA9, RELCH, SERTAD4BP, KYNU, BOLA2P2, SCAF8, VPS13A, NAA30, SESN3, USO1, PPP1R9A, LCLAT1, TMED8,
TRAPPC11, RALGAPA1, GPR137C, NXNL2, ACTR6, CAND1, CCSAP, CFAP54, CRYBG3, SRD5A1, TADA2A, ASH1L, SHPRH, PAK3, ZNF736, ATP13A3, BAZ2B, TJP1, LPGAT1, ZNF280D, EXOC5, CLN5, ZNF480, ROCK1, AP1G1
